Gene set: Squamous intraepithelial lesion
Species: Homo sapiens
Database: Enrichr library DisGeNET
Set type: genes associated with a disease
Resource: https://www.disgenet.org

Genes (35):
BCL2, CCL2, CCL20, CCR2, CD1A, CDKN2A, CYCSP38, CYP2E1, DSP, ERCC1, ERCC2, ERCC4, FHIT, GSTT1, HCN1, HLA-G, IBSP, ID1, IGFBP3, IL10, MIB1, MKI67, MTHFR, NOTCH1, NUCLEOLIN,
PMEL, PSMA1, RBP1, SERPIND1, SIRT1, STIL, TAL1, TNF, TP53, XRCC1
